Organism: Homo sapiens
Source: GenCC gene-disease validity submissions

Genes (1):
- MYH2 (myosin heavy chain 2): limited (autosomal dominant, Illumina) PMID:1111417 PMID:7545970; supportive (autosomal dominant, Orphanet) PMID:11114175

Disease: hereditary inclusion body myopathy-joint contractures-ophthalmoplegia syndrome
Identifier: MONDO:0019195
